VEGF signaling pathway
Homo sapiens, miEAA, miRPathDB KEGG mature

microRNAs (42):
hsa-miR-101-3p hsa-miR-10b-5p hsa-miR-124-3p hsa-miR-125a-5p hsa-miR-125b-5p hsa-miR-126-3p hsa-miR-1268a hsa-miR-1268b hsa-miR-132-3p hsa-miR-142-5p hsa-miR-143-3p hsa-miR-145-5p hsa-miR-181a-5p hsa-miR-184 hsa-miR-195-5p hsa-miR-196b-5p hsa-miR-199a-3p hsa-miR-199a-5p hsa-miR-200b-3p hsa-miR-200c-3p hsa-miR-203a-3p hsa-miR-206 hsa-miR-224-5p hsa-miR-29a-3p hsa-miR-29b-3p
hsa-miR-29c-3p hsa-miR-3134 hsa-miR-34a-5p hsa-miR-365a-3p hsa-miR-3691-5p hsa-miR-422a hsa-miR-425-3p hsa-miR-429 hsa-miR-451a hsa-miR-494-3p hsa-miR-542-3p hsa-miR-543 hsa-miR-550a-3p hsa-miR-585-3p hsa-miR-668-3p hsa-miR-7-5p hsa-miR-9-3p
